Organism: Caenorhabditis elegans
Source: Alliance of Genome Resources disease annotations
Evidence codes: IEA electronic annotation

Associated genes (1):
- dat-1 (Sodium-dependent dopamine transporter): implicated via orthology, IEA based on DAT (Dme), SLC6A3 (Hsa)

Disease: classic dopamine transporter deficiency syndrome
A dopamine transporter deficiency syndrome characterized by infantile onset of chorea, dystonia, ballismus, and orolingual dyskinesia followed by progressive parkinsonism-dystonia that has material basis in homozygous or compound heterozygous mutation in the SLC6A3 gene on chromosome 5p15.33. Another distinct feature is an elevated homovanillic acid to hydroxyindoleacetic acid ratio in cerebrospinal fluid.
Identifier: DOID:0070489
Synonyms: classic DTDS; infantile parkinsonism-dystonia 1; PKDYS1
Parent terms: is a autosomal recessive disease; is a dopamine transporter deficiency syndrome
